GO term: regulation of vascular endothelial growth factor signaling pathway
Species: Xenopus tropicalis
Database: Gene Ontology annotations
Description: Any process that modulates the frequency, rate or extent of vascular endothelial growth factor signaling pathway.
Identifier: GO:1900746
Synonyms: regulation of vascular endothelial growth factor signalling pathway; regulation of VEGF signaling; regulation of VEGF-activated signaling pathway
Parent terms: is a regulation of signal transduction; is a regulation of cellular response to vascular endothelial growth factor stimulus
Regulates: regulates vascular endothelial growth factor signaling pathway
Child terms with annotated genes: positive regulation of vascular endothelial growth factor signaling pathway (1)
Aspect: biological process
Evidence codes: IBA biological aspect of ancestor

Genes annotated directly (1):
- cd63 (CD63 molecule): involved in, IBA

Further genes annotated to more specific terms (1):
cemip2
